# SMOKING INITIATION (EVER REGULAR VS NEVER REGULAR)

Organism: Homo sapiens
Source: Enrichr library GWAS Catalog 2025
Set type: genes mapped to variants associated with a trait
Resource: https://www.ebi.ac.uk/gwas

Genes (85):
- CPXM2 (carboxypeptidase X, M14 family member 2)
- PTPRG (protein tyrosine phosphatase receptor type G)
- ATXN2 (ataxin 2)
- TPM3 (tropomyosin 3)
- REV3L (REV3 like, DNA directed polymerase zeta catalytic subunit)
- PTCHD4 (patched domain containing 4)
- OLFM1 (olfactomedin 1)
- LRRIQ3 (leucine rich repeats and IQ motif containing 3)
- EBF1 (EBF transcription factor 1)
- FOXN3 (forkhead box N3)
- CABP1 (calcium binding protein 1)
- AS3MT (arsenite methyltransferase)
- POU3F2 (POU class 3 homeobox 2)
- KCNJ3 (potassium inwardly rectifying channel subfamily J member 3)
- TMEM182 (transmembrane protein 182)
- PDE4B (phosphodiesterase 4B)
- RYR2 (ryanodine receptor 2)
- SALL3 (spalt like transcription factor 3)
- RARB (retinoic acid receptor beta)
- EPHX2 (epoxide hydrolase 2)
- NFAT5 (nuclear factor of activated T cells 5)
- REST (RE1 silencing transcription factor)
- FAM163A (family with sequence similarity 163 member A)
- CTDP1 (CTD phosphatase 1)
- NAV2 (neuron navigator 2)
- IKZF4 (IKAROS family zinc finger 4)
- CTTNBP2 (cortactin binding protein 2)
- GBF1 (golgi brefeldin A resistant guanine nucleotide exchange factor 1)
- SDK1 (sidekick cell adhesion molecule 1)
- TOX (thymocyte selection associated high mobility group box)
- GAPVD1 (GTPase activating protein and VPS9 domains 1)
- EED (embryonic ectoderm development)
- HEATR5A (HEAT repeat containing 5A)
- BCL11A (BCL11 transcription factor A)
- CPSF6 (cleavage and polyadenylation specific factor 6)
- KIF5A (kinesin family member 5A)
- SIX3 (SIX homeobox 3)
- ASCC3 (activating signal cointegrator 1 complex subunit 3)
- THSD7B (thrombospondin type 1 domain containing 7B)
- DDR1 (discoidin domain receptor tyrosine kinase 1)
- CADM2 (cell adhesion molecule 2)
- INPP4B (inositol polyphosphate-4-phosphatase type II B)
- PTPRF (protein tyrosine phosphatase receptor type F)
- ARID5B (AT-rich interaction domain 5B)
- ELOVL7 (ELOVL fatty acid elongase 7)
- DEFB116 (defensin beta 116)
- OR10A6 (olfactory receptor family 10 subfamily A member 6 (gene/pseudogene))
- UGP2 (UDP-glucose pyrophosphorylase 2)
- SYT14 (synaptotagmin 14)
- TENM2 (teneurin transmembrane protein 2)
- NCAM1 (neural cell adhesion molecule 1)
- BARHL2 (BarH like homeobox 2)
- IGSF11 (immunoglobulin superfamily member 11)
- TNNI3K (TNNI3 interacting kinase)
- NOMO2 (NODAL modulator 2)
- WDR24 (WD repeat domain 24)
- ZSCAN12 (zinc finger and SCAN domain containing 12)
- RUNX1T1 (RUNX1 partner transcriptional co-repressor 1)
- HDGFL2 (HDGF like 2)
- SEMA6D (semaphorin 6D)
- EFNA5 (ephrin A5)
- PCCA (propionyl-CoA carboxylase subunit alpha)
- CXCL12 (C-X-C motif chemokine ligand 12)
- CDH12 (cadherin 12)
- EPHA7 (EPH receptor A7)
- LY6G6C (lymphocyte antigen 6 family member G6C)
- TRPC4 (transient receptor potential cation channel subfamily C member 4)
- YME1L1 (YME1 like 1 ATPase)
- BNC2 (basonuclin zinc finger protein 2)
- WDR72 (WD repeat domain 72)
- RASGRF2 (Ras protein specific guanine nucleotide releasing factor 2)
- CHFR (checkpoint with forkhead and ring finger domains)
- DPP4 (dipeptidyl peptidase 4)
- GALR1 (galanin receptor 1)
- SLC28A3 (solute carrier family 28 member 3)
- STIMATE (STIM activating enhancer)
- CLYBL (citramalyl-CoA lyase)
- TTC29 (tetratricopeptide repeat domain 29)
- DLC1 (DLC1 Rho GTPase activating protein)
- XKR6 (XK related 6)
- TMEM18 (transmembrane protein 18)
- EDEM1 (ER degradation enhancing alpha-mannosidase like protein 1)
- BDNF (brain derived neurotrophic factor)
- MSRA (methionine sulfoxide reductase A)
- MCTP1 (multiple C2 and transmembrane domain containing 1)
